Gene list: GOMF_FATTY_ACID_DERIVATIVE_BINDING
Species: Mus musculus
Database: MSigDB 2026.2.Mm, GO molecular function
Description: fatty acid derivative binding
Exact source: GO:1901567

Members (22):
Dbil5, Scp2, Hmgcl, Ptgdr2, Acbd5, Dbi, Hadha, Acbd6, Pnpla3, Eci3, Hnf4a, Acot7, Eci2, Gcdh, Fabp1, Soat2, Acadvl, Soat1, Acbd7, Pitpna, Hspa8, Acbd3
